Cell type: Stem cell, Limbal epithelium
Species: Homo sapiens
Database: CellMarker 2.0
Cell Ontology: CL:0000034
Papers: Molecular profile of organ culture-stored corneal epithelium: LGR5 is a potential new phenotypic marker of residual human corneal limbal epithelial stem cells. International journal of molecular medicine 2012 (PMID 22322201)
Tissue: Limbal epithelium
Condition: normal

Marker genes (1):
- ABCG2 (ATP binding cassette subfamily G member 2 (JR blood group)): experiment (PMID 22322201)
